# symporter activity

Organism: Drosophila melanogaster
Source: Gene Ontology annotations
Aspect: molecular function
Evidence codes: IBA biological aspect of ancestor; IEA electronic annotation; IGI genetic interaction

Enables the active transport of a solute across a membrane by a mechanism whereby two or more species are transported together in the same direction in a tightly coupled process not directly linked to a form of energy other than chemiosmotic energy.

Genes annotated directly (3):
- Eaat1 (Excitatory amino acid transporter 1): enables, IEA
- Eaat2 (Excitatory amino acid transporter 2): enables, IEA
- Mvl (Malvolio): enables, IGI with SGD:S000001092, SGD:S000004024, SGD:S000005482 PMID:17932044

Genes annotated directly: enables, IBA (14):
bumpel, CG10444, CG2187, CG31262, CG31668, CG32669, CG33124, CG5687, CG7720, kumpel, rumpel, salt, SLC5A11, Smvt

Further genes annotated to more specific terms (45):
- aralar1 (aralar1)
- bdg (bedraggled)
- blot (bloated tubules)
- CG10413 (uncharacterized protein)
- CG10804 (uncharacterized protein)
- CG12773 (uncharacterized protein)
- CG13793 (uncharacterized protein)
- CG13794 (uncharacterized protein)
- CG13795 (uncharacterized protein)
- CG13796 (uncharacterized protein)
- CG15279 (uncharacterized protein)
- CG1698 (uncharacterized protein)
- CG31904 (uncharacterized protein)
- CG33296 (uncharacterized protein)
- CG43066 (uncharacterized protein)
- CG4476 (uncharacterized protein)
- CG6293 (uncharacterized protein)
- CG8051 (uncharacterized protein)
- CG8850 (uncharacterized protein)
- ChT (Choline transporter)
- CNT1 (Concentrative nucleoside transporter 1)
- CNT2 (Concentrative nucleoside transporter 2)
- DAT (Dopamine transporter)
- dmGlut (Dietary and metabolic glutamate transporter)
- foi (fear-of-intimacy)
- Gat (GABA transporter)
- GC1 (Glutamate Carrier 1)
- GC2 (Glutamate Carrier 2)
- GlyT (Glycine transporter)
- ine (inebriated)
- kcc (kazachoc)
- List (Lithium-inducible SLC6 transporter)
- lovit (loss of visual transmission)
- MFS9 (Major Facilitator Superfamily Transporter 9)
- NAAT1 (Nutrient Amino Acid Transporter 1)
- NaPi-III (Na[+]-dependent inorganic phosphate cotransporter type III)
- Ncc69 (sodium chloride cotransporter 69)
- Ndae1 (Na[+]-driven anion exchanger 1)
- NKCC (sodium potassium chloride cotransporter)
- Ntl (Neurotransmitter transporter-like)
- prt (portabella)
- SerT (Serotonin transporter)
- Slc45-1 (Solute carrier family 45 member 1)
- Vmat (Vesicular monoamine transporter)
- Zip71B (Zinc/iron regulated transporter-related protein 71B)

Identifier: GO:0015293
Parent terms: is a secondary active transmembrane transporter activity
Child terms with annotated genes: solute:monoatomic cation symporter activity (51)
